Organism: Homo sapiens
Source: Gene Ontology annotations
Aspect: cellular component
Evidence codes: IBA biological aspect of ancestor; IDA direct assay; IEA electronic annotation; NAS non-traceable author statement

Genes annotated directly (2):
- NFKB1 (nuclear factor kappa B subunit 1): part of, NAS PMID:30205516; IBA; IEA
- RELA (RELA proto-oncogene, NF-kB subunit): part of, IDA PMID:18045535; NAS PMID:30205516; IBA; IEA

GO term: NF-kappaB p50/p65 complex
A heterodimer of NF-kappa B p50 and p65 subunits.
Identifier: GO:0035525
Synonyms: NF-kappa B1/p65 complex; NF-kappa B1/RelA complex; NF-kappa p50/RelA complex
Parent terms: is a NF-kappaB complex
